Organism: Xenopus tropicalis
Source: Gene Ontology annotations
Aspect: cellular component
Evidence codes: IBA biological aspect of ancestor

Genes annotated directly (2):
- LOC116412205 (uncharacterized LOC116412205): part of, IBA
- LOC100486694: part of, IBA

Further genes annotated to more specific terms (4):
cd79a, cd79b, LOC100135349, XB5734592

GO term: immunoglobulin complex
A protein complex that in its canonical form is composed of two identical immunoglobulin heavy chains and two identical immunoglobulin light chains, held together by disulfide bonds and sometimes complexed with additional proteins. An immunoglobulin complex may be embedded in the plasma membrane or present in the extracellular space, in mucosal areas or other tissues, or circulating in the blood or lymph.
Identifier: GO:0019814
Parent terms: is a protein-containing complex
Child terms with annotated genes: B cell receptor complex (2); immunoglobulin complex, circulating (2)
